ZNF12 (zinc finger protein 12)
Homo sapiens, ChEA3 tissue library, osteoblast

Content: genes co-expressed with the factor in samples of this tissue

Co-expressed genes (300):
TRAPPC11, MON2, ZBTB1, ZNF800, LPGAT1, RNF139, CASD1, BRD10, DNAJB14, TM9SF2, COG3, ARID4B, ATP11B, SCAF11, PTAR1, ZBTB11, SENP6, SOS2, MED23, CCNT2, BRAF, BMPR2, SOS1, ZXDB, RALGAPB,
RNF19A, AKAP11, ZKSCAN8, ZNF441, MORC3, PPM1A, TNKS2, ZNF134, FHIP2A, MAN1A2, CMTR2, KLHL9, LATS1, ATRN, MARCHF7, CAPN7, AFF4, GPATCH2L, BPTF, FBXO3, ZDHHC21, UBE4A, CAMSAP2, FBN1, LMBR1,
PHF20L1, BTAF1, ZNF354C, ZNF615, KIAA0232, ZMYM5, MYSM1, DOP1A, ZNF112, POLI, FKTN, TRIM13, DPP8, GPBP1L1, ZNF287, HCFC2, NF1, HECTD1, SPRED1, FNDC3B, SPOPL, SGMS2, STAM2, NIPBL, DCAF10,
TM9SF3, RBAK, OR2C3, RALGAPA1, MED13, EXOC8, TAOK1, FEM1B, MTDH, SPAST, TMEM87A, TMCC1, BNIP2, ANKIB1, FRS2, VPS54, UBE3A, HYCC2, PLEKHA8, USP38, ZNF140, SLC9A6, ZNF655, CPNE3, DCUN1D4,
SEL1L, USP34, NCKAP1, ITSN2, ZNF449, MKLN1, NAA30, ESYT2, ZC3H11A, SLC66A3, ZNF189, ZNF148, WDR26, ETAA1, BCLAF3, GSK3B, RAB3GAP2, ZNF84, RPS6KA3, FBXL17, MIA3, MRPS31P5, SIKE1, RNF103, RCOR3,
TAF1, ARFGEF1, MAP3K2, ZKSCAN1, NAPEPLD, SETD2, TMEM106B, TMEM168, KMT5B, ANKRD13C, ZNF18, DCAF17, ARB2A, TMX3, TRAPPC8, UBN2, TMED10, BMS1P2, SNX14, WDR11, LCA5, GNAQ, PCNX1, ZMYM2, TRPC1,
FBXL3, ZNF75D, UBR2, MPDZ, ATXN7, UBR3, RP11-295P9.13, RELCH, HEATR5B, VPS50, ITGAV, RAB3GAP1, GOLM2, MARCHF6, SLC25A36, NUFIP2, ULK2, DPY19L3, DAAM1, EFR3A, ZNF81, EIF2AK3, PIK3CA, TBCEL, HOOK3,
EBLN2, ZNF33A, DHX32, ZMYND11, NHLRC2, ZDHHC17, ZNF776, KIDINS220, KRIT1, ZYG11B, SKIL, DPY19L4, PDZD8, THOC2, SETX, PSEN1, ASH1L, ZNF197, RAPGEF2, EDEM3, ARFIP1, RIC1, FKBP9, RP11-113D6.10, AGL,
RIMKLB, MICU3, YTHDC2, BAG5, CLCC1, ZMYM4, ANKRD18EP, ZNF436, FBXO11, ADAM10, ZNF181, SAMD8, DMTF1, SGPP1, CMTM4, ZBTB41, VPS36, ZNF623, SMG1, SS18, RPS6KB1, DICER1, TNKS, ZNF418, ZFP28,
RUFY2, CGGBP1, KDM5B, NPHP3, UBXN7, MARCHF1, UFL1, USP45, ZNF518A, DMXL1, GLG1, NSD3, NCOA2, RSPRY1, SMAD4, MAP4K5, MYO1E, XRN1, SNX13, ATF2, ZNF25, TASOR2, TMEM260, ZNF17, SNRK,
MAP9, USP47, STRN, SCYL2, CASK, PAFAH1B1, ZNF44, VCAN, RP11-632K20.7, BMI1, INO80D, BTBD7, PJA2, SLC38A2, ARMCX5, ELK4, SKIC3, CDC42BPA, AKAP9, ARHGEF12, KMT2C, SCAF8, PAN3, ZNF638, PHKB,
DNAJC10, LEMD3, ZNF248, MIB1, TMF1, ANKRD12, IL13RA1, ZNF224, PKN2, MAP2K4, NKTR, DENND1B, PIKFYVE, RBM12B, PPP2R5E, ITCH, ZFYVE16, SH3YL1, CDC50A, ATAD2B, PDIK1L, ICE1, MTX3, FNBP4, TTBK2
